Organism: Macaca mulatta
Source: Gene Ontology annotations
Aspect: molecular function
Evidence codes: IBA biological aspect of ancestor; IEA electronic annotation

Genes annotated directly (1):
- TRPT1: enables, IEA; IBA

GO term: tRNA 2'-phosphotransferase activity
Catalysis of the reaction: 2'-phospho-[ligated tRNA] + NAD+ = mature tRNA + ADP ribose 1'',2''-phosphate + nicotinamide + H2O. This reaction is the transfer of the splice junction 2-phosphate from ligated tRNA to NAD+ to produce ADP-ribose 1'-2' cyclic phosphate.
Identifier: GO:0000215
Parent terms: is a phosphotransferase activity, alcohol group as acceptor; is a catalytic activity, acting on a tRNA
